Organism: Rattus norvegicus
Source: Gene Ontology annotations
Aspect: biological process
Evidence codes: IEA electronic annotation; ISO sequence orthology

Genes annotated directly (3):
- Ppl (periplakin): acts upstream of or within, ISO | involved in, IEA
- Evpl (envoplakin): acts upstream of or within, ISO | involved in, IEA
- Ivl (involucrin): acts upstream of or within, ISO

Further genes annotated to more specific terms (4):
Pgc, Klk1c10, Spink5, Nod2

GO term: regulation of antibacterial peptide production
Any process that modulates the frequency, rate, or extent of antibacterial peptide production.
Identifier: GO:0002786
Parent terms: is a regulation of antimicrobial peptide production
Regulates: regulates antibacterial peptide production
Child terms with annotated genes: negative regulation of antibacterial peptide production (1); positive regulation of antibacterial peptide production (3); regulation of antibacterial peptide biosynthetic process (2)
